Organism: Homo sapiens
Source: DisGeNET, all sources
Class: Mental or Behavioral Dysfunction

Score 0.1 to 0.3 (25):
- COMT (catechol-O-methyltransferase)
- SLC25A4 (solute carrier family 25 member 4)
- ARVCF (ARVCF delta catenin family member)
- ATP2A2 (ATPase sarcoplasmic/endoplasmic reticulum Ca2+ transporting 2)
- CHRNA7 (cholinergic receptor nicotinic alpha 7 subunit)
- CLCN4 (Cl-/H+ antiporter 4)
- DNMT3A (DNA methyltransferase 3 alpha)
- FLI1 (Fli-1 proto-oncogene, ETS transcription factor)
- GP1BB (glycoprotein Ib platelet subunit beta)
- MECP2 (methyl-CpG binding protein 2)
- POLG (DNA polymerase gamma, catalytic subunit)
- RPS6KA3 (ribosomal protein S6 kinase A3)
- RREB1 (ras responsive element binding protein 1)
- SMPD1 (sphingomyelin phosphodiesterase 1)
- TBX1 (T-box transcription factor 1)
- HIRA (histone cell cycle regulator)
- UFD1 (ubiquitin recognition factor in ER associated degradation 1)
- USP8 (ubiquitin specific peptidase 8)
- SEC24C (SEC24 homolog C, COPII component)
- POLG2 (DNA polymerase gamma 2, accessory subunit)
- RRM2B (ribonucleotide reductase regulatory TP53 inducible subunit M2B)
- TWNK (twinkle mtDNA helicase)
- CDH23 (cadherin related 23)
- FA2H (fatty acid 2-hydroxylase)
- JMJD1C (jumonji domain containing 1C)

Score below 0.1, mostly text-mined (101):
- TH (tyrosine hydroxylase)
- DRD3 (dopamine receptor D3)
- MAOA (monoamine oxidase A)
- BDNF (brain derived neurotrophic factor)
- HTR2A (5-hydroxytryptamine receptor 2A)
- DRD2 (dopamine receptor D2)
- DRD4 (dopamine receptor D4)
- SLC6A4 (solute carrier family 6 member 4)
- PLA2G1B (phospholipase A2 group IB)
- ERDA1 (expanded repeat domain, CAG/CTG 1)
- BRD1 (bromodomain containing 1)
- DAO (D-amino acid oxidase)
- DDC (dopa decarboxylase)
- DRD1 (dopamine receptor D1)
- GABRA5 (gamma-aminobutyric acid type A receptor subunit alpha5)
- GRM3 (glutamate metabotropic receptor 3)
- HTR1F (5-hydroxytryptamine receptor 1F)
- HTR2C (5-hydroxytryptamine receptor 2C)
- MAFD1 (major affective disorder 1)
- MAFD2 (major affective disorder 2)
- PFKL (phosphofructokinase, liver type)
- S100B (S100 calcium binding protein B)
- SLC6A3 (solute carrier family 6 member 3)
- YWHAZ (tyrosine 3-monooxygenase/tryptophan 5-monooxygenase activation protein zeta)
- DTNBP1 (dystrobrevin binding protein 1)
- PLB1 (phospholipase B1)
- DGKH (diacylglycerol kinase eta)
- MAFD4 (Major affective disorder 4)
- MAFD6 (Major affective disorder 6)
- TSNAX-DISC1 (TSNAX-DISC1 readthrough (NMD candidate))
- ADARB1 (adenosine deaminase RNA specific B1)
- ADORA1 (adenosine A1 receptor)
- ADRB2 (adrenoceptor beta 2)
- GRK3 (G protein-coupled receptor kinase 3)
- AGT (angiotensinogen)
- ANK3 (ankyrin 3)
- ATP1A3 (ATPase Na+/K+ transporting subunit alpha 3)
- ATP1B3 (ATPase Na+/K+ transporting subunit beta 3)
- CACNA1C (calcium voltage-gated channel subunit alpha1 C)
- CRH (corticotropin releasing hormone)
- ACE (angiotensin I converting enzyme)
- DRD5 (dopamine receptor D5)
- ERBB4 (erb-b2 receptor tyrosine kinase 4)
- F2R (coagulation factor II thrombin receptor)
- GABRB3 (gamma-aminobutyric acid type A receptor subunit beta3)
- GAD1 (glutamate decarboxylase 1)
- GNAZ (G protein subunit alpha z)
- UTS2R (urotensin 2 receptor)
- MCHR1 (melanin concentrating hormone receptor 1)
- GRIA3 (glutamate ionotropic receptor AMPA type subunit 3)
- GSK3B (glycogen synthase kinase 3 beta)
- NRG1 (neuregulin 1)
- HTR3A (5-hydroxytryptamine receptor 3A)
- HTR6 (5-hydroxytryptamine receptor 6)
- HTR7 (5-hydroxytryptamine receptor 7)
- IGF1 (insulin like growth factor 1)
- IMPA2 (inositol monophosphatase 2)
- KCNN3 (potassium calcium-activated channel subfamily N member 3)
- KCNQ2 (potassium voltage-gated channel subfamily Q member 2)
- NCAM1 (neural cell adhesion molecule 1)
- P2RX7 (purinergic receptor P2X 7)
- PIP4K2A (phosphatidylinositol-5-phosphate 4-kinase type 2 alpha)
- VAMP2 (vesicle associated membrane protein 2)
- VAMP7 (vesicle associated membrane protein 7)
- TCF4 (transcription factor 4)
- TNF (tumor necrosis factor)
- TPH1 (tryptophan hydroxylase 1)
- TRPM2 (transient receptor potential cation channel subfamily M member 2)
- WFS1 (wolframin ER transmembrane glycoprotein)
- NR4A3 (nuclear receptor subfamily 4 group A member 3)
- SLC14A2 (solute carrier family 14 member 2)
- NR1I2 (nuclear receptor subfamily 1 group I member 2)
- HIP1R (huntingtin interacting protein 1 related)
- DCLK1 (doublecortin like kinase 1)
- MAGI1 (membrane associated guanylate kinase, WW and PDZ domain containing 1)
- GPR50 (G protein-coupled receptor 50)
- VAMP3 (vesicle associated membrane protein 3)
- CLOCK (clock circadian regulator)
- ABCG1 (ATP binding cassette subfamily G member 1)
- NR1H4 (nuclear receptor subfamily 1 group H member 4)
- HMGXB4 (HMG-box containing 4)
- TOM1 (target of myb1 membrane trafficking protein)
- UTS2 (urotensin 2)
- CUX2 (cut like homeobox 2)
- SYNE1 (spectrin repeat containing nuclear envelope protein 1)
- PRPF6 (pre-mRNA processing factor 6)
- DISC2 (disrupted in schizophrenia 2)
- DISC1 (DISC1 scaffold protein)
- GPR78 (G protein-coupled receptor 78)
- BFAR (bifunctional apoptosis regulator)
- PBRM1 (polybromo 1)
- PACC1 (proton activated chloride channel 1)
- SLC52A2 (solute carrier family 52 member 2)
- NPL (N-acetylneuraminate pyruvate lyase)
- MCHR2 (melanin concentrating hormone receptor 2)
- SHANK3 (SH3 and multiple ankyrin repeat domains 3)
- CHRFAM7A (CHRNA7 (exons 5-10) and FAM7A (exons A-E) fusion)
- TPH2 (tryptophan hydroxylase 2)
- PWAR1 (Prader Willi/Angelman region RNA 1)
- DAOA (D-amino acid oxidase activator)
- DAOA-AS1 (DAOA antisense RNA 1)

Disease: MAJOR AFFECTIVE DISORDER 8
UMLS: C2700439
